MARITUPIRDINE
Homo sapiens, Probes & Drugs

Targets (8):
- ADRA1A (adrenoceptor alpha 1A): biochemical pActivity 7.72
- ADRA2A (adrenoceptor alpha 2A): cellular pActivity 8.7
- DRD2 (dopamine receptor D2): cellular pActivity 7.07
- HRH1 (histamine receptor H1): biochemical pActivity 9.24; cellular pActivity 7.12
- HTR2A (5-hydroxytryptamine receptor 2A): biochemical pActivity 8.92; cellular pActivity 8.7
- HTR2C (5-hydroxytryptamine receptor 2C): biochemical pActivity 8.92; cellular pActivity 8.92
- HTR6 (5-hydroxytryptamine receptor 6): biochemical pActivity 8.92; cellular pActivity 8.52
- HTR7 (5-hydroxytryptamine receptor 7): biochemical pActivity 9.81; cellular pActivity 9.6
